Organism: Drosophila melanogaster
Source: Gene Ontology annotations
Aspect: biological process
Evidence codes: IBA biological aspect of ancestor; ISS sequence or structural similarity

Genes annotated directly (3):
- CG5122 (uncharacterized protein): involved in, IBA
- CG5265 (uncharacterized protein): involved in, ISS; IBA
- CRAT (Carnitine O-Acetyl-Transferase): involved in, ISS; IBA

GO term: carnitine metabolic process, CoA-linked
The chemical reactions and pathways involving carnitine, where metabolism is linked to CoA.
Identifier: GO:0019254
Synonyms: carnitine metabolism, CoA-linked
Parent terms: is a carnitine metabolic process
